Organism: Homo sapiens
Source: miEAA, NPInter mature

microRNAs (12):
hsa-miR-4458, hsa-miR-3184-3p, hsa-miR-532-3p, hsa-miR-106a-3p, hsa-miR-135b-5p, hsa-miR-152-3p, hsa-miR-374c-5p, hsa-miR-655-3p, hsa-miR-582-3p, hsa-miR-296-3p, hsa-miR-34a-3p, hsa-miR-423-5p

microRNA set: LINC00963
